Transcription factor: TSHZ3 (teashirt zinc finger homeobox 3)
Species: Homo sapiens
Database: TransmiR v3, literature

Regulated microRNAs, direction not stated (1):
- hsa-mir-32: HCT-116, DNA pull-down assay and mass spectrometry (MS); PMID 30881496
